Set: plant tumor tissue
Species: Homo sapiens
Database: Harmonizome dataset TISSUES Text-mining Tissue Protein Expression Evidence Scores
Set type: tissue
Association: protein-tissue associations from automated text-mining of biomedical literature
Measurement: association by text-mining

Genes (111):
LRBA SERPINB6 HMGA1 GUSB ATN1 ATG4C ZNF346 QPRT MYB FOXL2 TPX2 HMGCR NFYC VIPR1 MAFF PNPT1 GGPS1 SLC15A4 FDFT1 CENPH TSR1 ABI3 CTDSP2 DDC KLHL27
RMND5A RRM2 CLNK RASGRP3 GLUL WDHD1 PRODH NARS1 DICER1 FDPS ALDH18A1 PSPH DNASE1 XPR1 APEH IFNA2 RHO SOD2 CASD1 ATAD2 SH2D3A CAT SQLE GMPS NIN
AMER1 XRCC4 LTB RAB1A CCL15 REG3A UGDH ASPH SLC35A2 GPR176 WIPF2 AGA KLK8 HPD LSS ODC1 GGH UGP2 RBMS1 PSCA RAD50 B4GALNT2 MRE11 AHCY DGAT1
NOCT PAPSS1 CYP20A1 CSNK2B LOX ERN1 CST4 TOP1 EN1 TPI1 RPE65 PSMA7 CDIPT GFER PCK2 BAG1 PCK1 ALLC PNMA2 B3GAT2 LUM SEBOX H3-7 H3-3A H3-3B
TTR LARS1 IRF6 NTF4 FSCN1 DECR1 FUT2 HPX CD1C CSN1S1 COG2
